# glycogen metabolic process (GO:0005977)

Organism: Mus musculus
Source: miEAA, GO Annotations indirect mature

microRNAs (84):
mmu-let-7b-5p mmu-miR-101a-3p mmu-miR-106a-5p mmu-miR-106b-5p mmu-miR-10a-5p mmu-miR-10b-5p mmu-miR-1192 mmu-miR-1195 mmu-miR-1199-5p mmu-miR-122-5p mmu-miR-1224-5p mmu-miR-124-3p mmu-miR-1251-5p mmu-miR-125a-5p mmu-miR-125b-5p mmu-miR-126a-5p mmu-miR-129-5p mmu-miR-130a-3p mmu-miR-142a-3p mmu-miR-149-5p mmu-miR-150-5p mmu-miR-155-5p mmu-miR-15a-5p mmu-miR-17-5p mmu-miR-182-5p
mmu-miR-185-5p mmu-miR-1896 mmu-miR-1903 mmu-miR-1934-5p mmu-miR-199a-3p mmu-miR-205-5p mmu-miR-20a-5p mmu-miR-20b-5p mmu-miR-210-3p mmu-miR-214-3p mmu-miR-24-3p mmu-miR-291b-3p mmu-miR-298-5p mmu-miR-29b-1-5p mmu-miR-301b-3p mmu-miR-3062-5p mmu-miR-3064-3p mmu-miR-3072-3p mmu-miR-3075-5p mmu-miR-3082-5p mmu-miR-3089-5p mmu-miR-3097-3p mmu-miR-31-5p mmu-miR-3109-3p mmu-miR-324-3p
mmu-miR-329-3p mmu-miR-335-3p mmu-miR-339-5p mmu-miR-342-5p mmu-miR-344-3p mmu-miR-344d-3p mmu-miR-344e-3p mmu-miR-3473a mmu-miR-34b-5p mmu-miR-362-3p mmu-miR-362-5p mmu-miR-410-3p mmu-miR-425-5p mmu-miR-466f-3p mmu-miR-466m-3p mmu-miR-466o-3p mmu-miR-466q mmu-miR-467f mmu-miR-495-3p mmu-miR-5101 mmu-miR-5135 mmu-miR-665-3p mmu-miR-669c-3p mmu-miR-669d-5p mmu-miR-669f-3p
mmu-miR-703 mmu-miR-706 mmu-miR-709 mmu-miR-717 mmu-miR-7b-5p mmu-miR-804 mmu-miR-876-5p mmu-miR-882 mmu-miR-93-5p
